Regulator: MBD2 (methyl-CpG binding domain protein 2)
Organism: Homo sapiens
Source: RegNetwork

Targets (23):
- ADGRB1 (adhesion G protein-coupled receptor B1)
- ALOX5 (arachidonate 5-lipoxygenase)
- CHD4 (chromodomain helicase DNA binding protein 4)
- CREBBP (CREB binding lysine acetyltransferase)
- DAPK1 (death associated protein kinase 1)
- DHX9 (DExH-box helicase 9)
- GATAD2A (GATA zinc finger domain containing 2A)
- GATAD2B (GATA zinc finger domain containing 2B)
- GPN1 (GPN-loop GTPase 1)
- GSTP1 (glutathione S-transferase pi 1)
- HDAC1 (histone deacetylase 1)
- HDAC2 (histone deacetylase 2)
- HINFP (histone H4 transcription factor)
- KLK10 (kallikrein related peptidase 10)
- MBD2 (methyl-CpG binding domain protein 2)
- MBD3 (methyl-CpG binding domain protein 3)
- MBD3L1 (methyl-CpG binding domain protein 3 like 1)
- MSH2 (mutS homolog 2)
- MYOG (myogenin)
- NANOG (Nanog homeobox)
- POU5F1 (POU class 5 homeobox 1)
- RBBP4 (RB binding protein 4, chromatin remodeling factor)
- SIN3A (SIN3 transcription regulator family member A)
